# PMC6462501 F2

Organism: Homo sapiens
Source: Enrichr library PFOCR Pathways 2023
Set type: genes read from a pathway figure of a published paper
Resource: https://pfocr.wikipathways.org/

Genes (9):
ATM, ATR, CDK4, DAXX, FAS, MET, MTOR, SMURF2, TRAF2

Study: PMC6462501
